Organism: Homo sapiens
Source: Harmonizome dataset Kinase Library Serine Threonine Kinome Atlas
Set type: kinase
Association: substrate-kinase associations from high-thorughput phosphoproteomics data
Measurement: protein phosphorylation by PSPA

Genes (100):
- STK4 (serine/threonine kinase 4)
- NECTIN4 (nectin cell adhesion molecule 4)
- SRFBP1 (serum response factor binding protein 1)
- BTK (Bruton tyrosine kinase)
- HEATR6 (HEAT repeat containing 6)
- GNL2 (G protein nucleolar 2)
- KMT2D (lysine methyltransferase 2D)
- VTN (vitronectin)
- SEPTIN9 (septin 9)
- CD5 (CD5 molecule)
- CD7 (CD7 molecule)
- CASP2 (caspase 2)
- VPS18 (VPS18 core subunit of CORVET and HOPS complexes)
- TMF1 (TATA element modulatory factor 1)
- IRS2 (insulin receptor substrate 2)
- HAUS7 (HAUS augmin like complex subunit 7)
- RBMX (RNA binding motif protein X-linked)
- WASF2 (WASP family member 2)
- MFAP1 (microfibril associated protein 1)
- PPP4R3B (protein phosphatase 4 regulatory subunit 3B)
- AQR (aquarius intron-binding spliceosomal factor)
- TTN (titin)
- TRAFD1 (TRAF-type zinc finger domain containing 1)
- SQSTM1 (sequestosome 1)
- PLEKHG1 (pleckstrin homology and RhoGEF domain containing G1)
- NUCLEOLIN (nucleolin multifunctional protein)
- ZBTB21 (zinc finger and BTB domain containing 21)
- F5 (coagulation factor V)
- DTD1 (D-aminoacyl-tRNA deacylase 1)
- OCLN (occludin)
- GTF2I (general transcription factor IIi)
- MYH7 (myosin heavy chain 7)
- PHF14 (PHD finger protein 14)
- GORAB (golgin, RAB6 interacting)
- YIPF5 (Yip1 domain family member 5)
- SUDS3 (SIN3A corepressor complex component SDS3)
- SLC41A1 (solute carrier family 41 member 1)
- LSG1 (large 60S subunit nuclear export GTPase 1)
- SFPQ (splicing factor proline and glutamine rich)
- ARHGDIA (Rho GDP dissociation inhibitor alpha)
- ZDBF2 (zinc finger DBF-type containing 2)
- AZI2 (5-azacytidine induced 2)
- TLE3 (TLE family member 3, transcriptional corepressor)
- CD79B (CD79b molecule)
- GRB2 (growth factor receptor bound protein 2)
- POLR2E (RNA polymerase II, I and III subunit E)
- SERBP1 (SERPINE1 mRNA binding protein 1)
- NFKBIA (NFKB inhibitor alpha)
- ARFIP2 (ARF interacting protein 2)
- HTATSF1 (HIV-1 Tat specific factor 1)
- FKBP15 (FKBP prolyl isomerase family member 15)
- SSR1 (signal sequence receptor subunit 1)
- NAXD (NAD(P)HX dehydratase)
- TP53BP1 (tumor protein p53 binding protein 1)
- DHX8 (DEAH-box helicase 8)
- RBMXL1 (RBMX like 1)
- CDCA7L (cell division cycle associated 7 like)
- ACBD5 (acyl-CoA binding domain containing 5)
- WDHD1 (WD repeat and HMG-box DNA binding protein 1)
- PLA2G4A (phospholipase A2 group IVA)
- HSPB1 (heat shock protein family B (small) member 1)
- ATRX (ATRX chromatin remodeler)
- UBTF (upstream binding transcription factor)
- RBM25 (RNA binding motif protein 25)
- BCLAF1 (BCL2 associated transcription factor 1)
- MAP1A (microtubule associated protein 1A)
- MAP1B (microtubule associated protein 1B)
- ILF2 (interleukin enhancer binding factor 2)
- ZNRD2 (zinc ribbon domain containing 2)
- USP9X (ubiquitin specific peptidase 9 X-linked)
- EIF4EBP1 (eukaryotic translation initiation factor 4E binding protein 1)
- SMARCC2 (SWI/SNF related BAF chromatin remodeling complex subunit C2)
- EEPD1 (endonuclease/exonuclease/phosphatase family domain containing 1)
- USP16 (ubiquitin specific peptidase 16)
- BABAM1 (BRISC and BRCA1 A complex member 1)
- MAPK14 (mitogen-activated protein kinase 14)
- HRC (histidine rich calcium binding protein)
- TOP2B (DNA topoisomerase II beta)
- FTSJ1 (FtsJ RNA 2'-O-methyltransferase 1)
- PRDM16 (PR/SET domain 16)
- PTK2 (protein tyrosine kinase 2)
- RNF4 (ring finger protein 4)
- NAPG (NSF attachment protein gamma)
- NKTR (natural killer cell triggering receptor)
- NES (nestin)
- MDM2 (MDM2 proto-oncogene)
- PIEZO2 (piezo type mechanosensitive ion channel component 2)
- CLASP1 (cytoplasmic linker associated protein 1)
- CLASP2 (cytoplasmic linker associated protein 2)
- MAPK11 (mitogen-activated protein kinase 11)
- USO1 (USO1 vesicle transport factor)
- LPXN (leupaxin)
- ARMCX3 (armadillo repeat containing X-linked 3)
- NOP56 (NOP56 ribonucleoprotein)
- NCAPH (non-SMC condensin I complex subunit H)
- LAT2 (linker for activation of T cells family member 2)
- FLNB (filamin B)
- TRMT10A (tRNA methyltransferase 10A)
- PSEN1 (presenilin 1)
- ADRM1 (ADRM1 26S proteasome ubiquitin receptor)

Set: BMPR2
bone morphogenetic protein receptor, type II (serine/threonine kinase). This gene encodes a member of the bone morphogenetic protein (BMP) receptor family of transmembrane serine/threonine kinases. The ligands of this receptor are BMPs, which are members of the TGF-beta superfamily. BMPs are involved in endochondral bone formation and embryogenesis. These proteins transduce their signals through the formation of heteromeric complexes of two different types of serine (threonine) kinase receptors: type I receptors of about 50-55 kD and type II receptors of about 70-80 kD. Type II receptors bind ligands in the absence of type I receptors, but they require their respective type I receptors for signaling, whereas type I receptors require their respective type II receptors for ligand binding. Mutations in this gene have been associated with primary pulmonary hypertension, both familial and fenfluramine-associated, and with pulmonary venoocclusive disease. [provided by RefSeq, Jul 2008] (NCBI Entrez Gene Database, 659)
